Organism: Homo sapiens
Source: miEAA, GO Annotations indirect mature

microRNAs (211):
hsa-miR-186-5p, hsa-miR-130a-3p, hsa-miR-1267, hsa-miR-5588-3p, hsa-miR-6716-5p, hsa-miR-548x-5p, hsa-miR-6738-5p, hsa-miR-548f-5p, hsa-miR-4764-5p, hsa-miR-129-5p, hsa-miR-6794-5p, hsa-miR-5190, hsa-miR-7845-5p, hsa-miR-194-5p, hsa-miR-3658, hsa-miR-602, hsa-miR-4802-3p, hsa-miR-6882-5p, hsa-miR-1292-5p, hsa-miR-5588-5p, hsa-miR-363-5p, hsa-miR-6745, hsa-miR-369-3p, hsa-miR-6749-3p, hsa-miR-3163,
hsa-miR-6835-5p, hsa-miR-3618, hsa-miR-218-5p, hsa-miR-548az-5p, hsa-miR-3165, hsa-miR-155-5p, hsa-miR-548aj-5p, hsa-miR-5194, hsa-miR-133a-3p, hsa-miR-7159-5p, hsa-miR-4278, hsa-miR-301a-3p, hsa-miR-548aj-3p, hsa-miR-548h-3p, hsa-miR-548t-5p, hsa-miR-6743-5p, hsa-miR-4276, hsa-miR-548aw, hsa-miR-4795-5p, hsa-miR-4720-5p, hsa-miR-588, hsa-miR-3662, hsa-miR-98-5p, hsa-miR-6832-3p, hsa-miR-596,
hsa-miR-3978, hsa-miR-30d-5p, hsa-miR-3691-5p, hsa-miR-6886-3p, hsa-miR-203a-5p, hsa-miR-185-3p, hsa-miR-106a-5p, hsa-miR-367-3p, hsa-miR-93-5p, hsa-miR-4680-3p, hsa-miR-122b-3p, hsa-miR-4790-5p, hsa-miR-212-3p, hsa-miR-4530, hsa-miR-548a-3p, hsa-miR-6085, hsa-miR-761, hsa-miR-3619-5p, hsa-miR-6756-3p, hsa-miR-4434, hsa-miR-548j-3p, hsa-miR-25-3p, hsa-miR-4687-5p, hsa-miR-5684, hsa-miR-548az-3p,
hsa-miR-618, hsa-miR-4776-3p, hsa-miR-132-3p, hsa-miR-363-3p, hsa-miR-4475, hsa-miR-340-5p, hsa-miR-8087, hsa-miR-3529-3p, hsa-miR-5590-5p, hsa-miR-106b-5p, hsa-miR-1255a, hsa-miR-6813-3p, hsa-miR-3622b-5p, hsa-miR-2681-5p, hsa-miR-4295, hsa-miR-3184-5p, hsa-miR-573, hsa-miR-4688, hsa-miR-561-3p, hsa-miR-191-5p, hsa-miR-139-3p, hsa-miR-30a-5p, hsa-miR-4261, hsa-miR-4470, hsa-miR-519a-3p,
hsa-miR-1287-3p, hsa-miR-4659b-5p, hsa-miR-92a-3p, hsa-miR-4799-3p, hsa-miR-30c-5p, hsa-miR-19b-3p, hsa-miR-539-5p, hsa-miR-4716-3p, hsa-miR-3065-5p, hsa-miR-519d-3p, hsa-miR-519c-3p, hsa-miR-183-3p, hsa-miR-17-5p, hsa-miR-489-3p, hsa-miR-4465, hsa-miR-432-3p, hsa-miR-204-5p, hsa-miR-454-3p, hsa-miR-4701-5p, hsa-miR-5703, hsa-miR-129-2-3p, hsa-miR-548am-3p, hsa-miR-548ar-3p, hsa-miR-6740-5p, hsa-miR-6165,
hsa-miR-548d-3p, hsa-miR-338-3p, hsa-miR-526b-3p, hsa-miR-3187-3p, hsa-miR-548c-3p, hsa-miR-6789-5p, hsa-miR-193b-3p, hsa-miR-6853-5p, hsa-miR-140-5p, hsa-miR-335-5p, hsa-miR-4516, hsa-miR-129-1-3p, hsa-miR-4307, hsa-miR-5571-5p, hsa-miR-375-3p, hsa-miR-6885-3p, hsa-miR-5582-3p, hsa-miR-4531, hsa-miR-30b-5p, hsa-miR-4315, hsa-miR-628-5p, hsa-miR-1297, hsa-miR-3613-3p, hsa-miR-21-3p, hsa-miR-214-3p,
hsa-miR-7-5p, hsa-miR-548ah-3p, hsa-miR-26a-5p, hsa-miR-6082, hsa-miR-92b-3p, hsa-miR-1279, hsa-miR-548s, hsa-miR-576-3p, hsa-miR-555, hsa-miR-423-5p, hsa-miR-4279, hsa-miR-649, hsa-miR-1914-3p, hsa-miR-3616-5p, hsa-miR-130b-3p, hsa-miR-138-5p, hsa-miR-1253, hsa-miR-20a-5p, hsa-miR-19a-3p, hsa-miR-548x-3p, hsa-miR-4659a-5p, hsa-miR-3158-5p, hsa-miR-211-5p, hsa-miR-1255b-5p, hsa-miR-548ae-3p,
hsa-miR-6824-5p, hsa-miR-6779-3p, hsa-miR-32-5p, hsa-miR-519b-3p, hsa-miR-3127-3p, hsa-miR-20b-5p, hsa-miR-1251-5p, hsa-miR-4428, hsa-miR-30e-5p, hsa-miR-548f-3p, hsa-miR-127-3p, hsa-miR-4656, hsa-miR-4435, hsa-miR-1252-5p, hsa-miR-548z, hsa-miR-6813-5p, hsa-miR-548aq-3p, hsa-miR-26b-5p, hsa-miR-548bb-3p, hsa-miR-6884-3p, hsa-miR-1193, hsa-miR-31-5p, hsa-miR-548e-3p, hsa-miR-2392, hsa-miR-502-5p,
hsa-miR-3666, hsa-miR-548g-5p, hsa-miR-3134, hsa-miR-299-5p, hsa-miR-6734-5p, hsa-miR-301b-3p, hsa-miR-151a-5p, hsa-miR-548ac, hsa-miR-95-5p, hsa-miR-1468-3p, hsa-miR-27b-5p

microRNA set: regulation of DNA damage response, signal transduction by p53 class mediator (GO:0043516)
